# pyrimidine-nucleoside phosphorylase activity

Organism: Xenopus tropicalis
Source: Gene Ontology annotations
Aspect: molecular function
Evidence codes: IEA electronic annotation

Catalysis of the reaction: pyrimidine nucleoside + phosphate = pyrimidine + alpha-D-ribose 1-phosphate.

Genes annotated directly (1):
- tymp (thymidine phosphorylase): enables, IEA

Further genes annotated to more specific terms (2):
upp1, upp2

Identifier: GO:0016154
Parent terms: is a pentosyltransferase activity
Child terms with annotated genes: uridine phosphorylase activity (2); thymidine phosphorylase activity (1)
